Gene list: Neutrophil Recruitment and Priming
Species: Homo sapiens
Database: Enrichr library Elsevier Pathway Collection
Set type: genes taking part in a curated pathway
Resource: http://www.transgene.ru/disease-pathways/

Genes (66):
- CD14 (CD14 molecule)
- CSF2 (colony stimulating factor 2)
- CSF2RA (colony stimulating factor 2 receptor subunit alpha)
- CSF3 (colony stimulating factor 3)
- CSF3R (colony stimulating factor 3 receptor)
- CXCL8 (C-X-C motif chemokine ligand 8)
- CXCR2 (C-X-C motif chemokine receptor 2)
- CXCR3 (C-X-C motif chemokine receptor 3)
- FAS (Fas cell surface death receptor)
- FCGR1A (Fc gamma receptor Ia)
- FOS (Fos proto-oncogene, AP-1 transcription factor subunit)
- GNA15 (G protein subunit alpha 15)
- GNAI2 (G protein subunit alpha i2)
- GRB2 (growth factor receptor bound protein 2)
- HMGB1 (high mobility group box 1)
- IKBKG (inhibitor of nuclear factor kappa B kinase regulatory subunit gamma)
- IL2 (interleukin 2)
- IL2RB (interleukin 2 receptor subunit beta)
- IL4 (interleukin 4)
- IL4R (interleukin 4 receptor)
- IRAK1 (interleukin 1 receptor associated kinase 1)
- IRAK4 (interleukin 1 receptor associated kinase 4)
- ITGAM (integrin subunit alpha M)
- ITGB2 (integrin subunit beta 2)
- ITPR1 (inositol 1,4,5-trisphosphate receptor type 1)
- JAK1 (Janus kinase 1)
- JAK2 (Janus kinase 2)
- JUN (Jun proto-oncogene, AP-1 transcription factor subunit)
- LTB4R (leukotriene B4 receptor)
- MAP2K1 (mitogen-activated protein kinase kinase 1)
- MAP2K2 (mitogen-activated protein kinase kinase 2)
- MAP2K3 (mitogen-activated protein kinase kinase 3)
- MAP2K4 (mitogen-activated protein kinase kinase 4)
- MAP2K6 (mitogen-activated protein kinase kinase 6)
- MAP2K7 (mitogen-activated protein kinase kinase 7)
- MAP3K1 (mitogen-activated protein kinase kinase kinase 1)
- MAP3K5 (mitogen-activated protein kinase kinase kinase 5)
- MAP3K7 (mitogen-activated protein kinase kinase kinase 7)
- MAPK1 (mitogen-activated protein kinase 1)
- MAPK14 (mitogen-activated protein kinase 14)
- MAPK3 (mitogen-activated protein kinase 3)
- MAPK8 (mitogen-activated protein kinase 8)
- MYC (MYC proto-oncogene, bHLH transcription factor)
- MYD88 (MYD88 innate immune signal transduction adaptor)
- NFKBIA (NFKB inhibitor alpha)
- PCNA (proliferating cell nuclear antigen)
- PF4 (platelet factor 4)
- PLCB1 (phospholipase C beta 1)
- PPARG (peroxisome proliferator activated receptor gamma)
- PRKCA (protein kinase C alpha)
- PRKCB (protein kinase C beta)
- RAF1 (Raf-1 proto-oncogene, serine/threonine kinase)
- SELL (selectin L)
- SHC1 (SHC adaptor protein 1)
- SOS1 (SOS Ras/Rac guanine nucleotide exchange factor 1)
- STAT1 (signal transducer and activator of transcription 1)
- STAT3 (signal transducer and activator of transcription 3)
- STAT5A (signal transducer and activator of transcription 5A)
- TLR2 (toll like receptor 2)
- TLR4 (toll like receptor 4)
- TNF (tumor necrosis factor)
- TNFRSF1A (TNF receptor superfamily member 1A)
- TP53 (tumor protein p53)
- TRADD (TNFRSF1A associated via death domain)
- TRAF2 (TNF receptor associated factor 2)
- TRAF6 (TNF receptor associated factor 6)
